# Hydrolethalus syndrome

Organism: Homo sapiens
Source: Enrichr library Jensen DISEASES
Set type: genes associated with a disease
Resource: http://diseases.jensenlab.org/

Genes (14):
CD96 DDX25 EVC2 MKS1 AHI1 BBS4 FRAS1 PKNOX2 ADAMTS18 KIF7 TMEM67 OFD1 HYLS1 SATB2
